GO term: lagging strand elongation
Species: Saccharomyces cerevisiae S288C
Database: Gene Ontology annotations
Description: The process in which an existing DNA strand is extended in a net 3' to 5' direction by activities including the addition of nucleotides to the 3' end of the strand, complementary to an existing template, as part of DNA replication. Lagging strand DNA elongation proceeds by discontinuous synthesis of short stretches of DNA, known as Okazaki fragments, from RNA primers; these fragments are then joined by DNA ligase. Although each segment of nascent DNA is synthesized in the 5' to 3' direction, the overall direction of lagging strand synthesis is 3' to 5', mirroring the progress of the replication fork.
Identifier: GO:0006273
Parent terms: is a DNA strand elongation involved in DNA replication
Child terms with annotated genes: DNA replication, Okazaki fragment processing (4)
Aspect: biological process
Evidence codes: IBA biological aspect of ancestor; IDA direct assay; IEA electronic annotation; IMP mutant phenotype; IPI physical interaction; TAS traceable author statement

Genes annotated directly (6):
- POL32 (DNA polymerase delta subunit POL32): involved in, TAS PMID:9745046
- CDC9 (DNA ligase (ATP) CDC9): involved in, IDA PMID:9759502; IMP PMID:9759502; IBA; IEA
- POL1 (DNA-directed DNA polymerase alpha catalytic subunit POL1): involved in, IBA
- POL30 (proliferating cell nuclear antigen): involved in, IDA PMID:7673186; IPI with RAD27 PMID:7673186; IEA
- POL31 (DNA-directed DNA polymerase delta subunit POL31): involved in, TAS PMID:9745046; IEA
- DNA2 (bifunctional ATP-dependent DNA helicase/ssDNA endodeoxyribonuclease DNA2): involved in, IMP PMID:10101169; IMP PMID:10330154; IEA

Complexes and other annotated entities (1):
- DNA polymerase delta complex: involved in, IDA PMID:27989442

Further genes annotated to more specific terms (3):
MGS1, MPH1, UBP10
